GAGE2B (Homo sapiens): relations recorded in curated interaction databases

GAGE2B interacts with GMCL1 (IntAct/BioGRID) [PMID 32296183]; GNMT (IntAct) [PMID 32296183].